regulation of nitric oxide biosynthetic process
Rattus norvegicus, Gene Ontology annotations

Any process that modulates the frequency, rate or extent of the chemical reactions and pathways resulting in the formation of nitric oxide.

Identifier: GO:0045428
Synonyms: regulation of nitric oxide anabolism; regulation of nitric oxide biosynthesis; regulation of nitric oxide formation; regulation of nitric oxide synthesis
Parent terms: is a regulation of biosynthetic process; is a regulation of nitric oxide metabolic process
Regulates: regulates nitric oxide biosynthetic process
Child terms with annotated genes: negative regulation of nitric oxide biosynthetic process (25); positive regulation of nitric oxide biosynthetic process (60)
Aspect: biological process
Evidence codes: IDA direct assay; IEA electronic annotation; IEP expression pattern; IGI genetic interaction; IMP mutant phenotype; ISO sequence orthology; TAS traceable author statement

Genes annotated directly (11):
- Sirpa (signal-regulatory protein alpha): involved in, IMP (part of cellular response to hydrogen peroxide; occurs in macrophage; occurs in macrophage; part of cellular response to lipopolysaccharide) PMID:16055727; IEA
- Jak2 (Janus kinase 2): involved in, IGI with Sirpa (occurs in macrophage) PMID:16055727
- Igf1 (insulin-like growth factor 1): acts upstream of or within, ISO
- Cx3cr1 (C-X3-C motif chemokine receptor 1): involved in, ISO
- Acvr2a (activin A receptor type 2A): acts upstream of or within, ISO
- Nos1ap (nitric oxide synthase 1 adaptor protein): involved in, TAS PMID:20431962
- Arg2 (arginase 2): involved in, IEP PMID:11829529
- Rac1 (Rac family small GTPase 1): involved in, IGI with Sirpa (occurs in macrophage) PMID:16055727
- Cd47 (Cd47 molecule): involved in, ISO
- Npy (neuropeptide Y): involved in, IDA PMID:18805447
- Nosip (nitric oxide synthase interacting protein): involved in, ISO

Further genes annotated to more specific terms (82):
- Oprm1 (opioid receptor, mu 1)
- Jak3 (Janus kinase 3)
- Klf2 (KLF transcription factor 2)
- Akt1 (AKT serine/threonine kinase 1)
- Hrh1 (histamine receptor H 1)
- Klrk1 (killer cell lectin like receptor K1)
- Prl (prolactin)
- Insr (insulin receptor)
- Ifng (interferon gamma)
- Mir181a2 (microRNA 181a-2)
- Tspo (translocator protein)
- Ptx3 (pentraxin 3)
- Icam1 (intercellular adhesion molecule 1)
- Aox1 (aldehyde oxidase 1)
- Clu (clusterin)
- Tlr5 (toll-like receptor 5)
- Akt2 (AKT serine/threonine kinase 2)
- Mir199a2 (microRNA 199a-2)
- Mir29b1 (microRNA 29b-1)
- Cpeb1 (cytoplasmic polyadenylation element binding protein 1)
- Stat1 (signal transducer and activator of transcription 1)
- Cd36 (CD36 molecule)
- Itgb2 (integrin subunit beta 2)
- Wdr35 (WD repeat domain 35)
- Dnm2 (dynamin 2)
- Tlr4 (toll-like receptor 4)
- Mir181a-1 (microRNA 181a-1)
- Mir181b2 (microRNA 181b-2)
- Dynll1 (dynein light chain LC8-type 1)
- Esr1 (estrogen receptor 1)
- Ass1 (argininosuccinate synthase 1)
- Pik3cb (phosphatidylinositol-4,5-bisphosphate 3-kinase, catalytic subunit beta)
- Aif1 (allograft inflammatory factor 1)
- Il4 (interleukin 4)
- Il10 (interleukin 10)
- Ptk2b (protein tyrosine kinase 2 beta)
- Zc3h12a (zinc finger CCCH type containing 12A)
- Agxt2 (alanine-glyoxylate aminotransferase 2)
- Mir181b1 (microRNA 181b-1)
- Epor (erythropoietin receptor)
- Nfatc3 (nuclear factor of activated T-cells 3)
- Cd36l1 (CD36 molecule like 1)
- Mir29b-3 (microRNA mir-29b-3)
- Mir92a2 (microRNA 92a-2)
- Ticam1 (TIR domain containing adaptor molecule 1)
- Apoe (apolipoprotein E)
- Tnf (tumor necrosis factor)
- Mir99b (microRNA 99b)
- Hsp90aa1 (heat shock protein 90 alpha family class A member 1)
- Cav1 (caveolin 1)
- Il1b (interleukin 1 beta)
- Mir92a1 (microRNA 92a-1)
- Ddah1 (dimethylarginine dimethylaminohydrolase 1)
- Sod2 (superoxide dismutase 2)
- Gimap5 (GTPase, IMAP family member 5)
- Jak1 (Janus kinase 1)
- Atp2b4 (ATPase plasma membrane Ca2+ transporting 4)
- Sigmar1 (sigma non-opioid intracellular receptor 1)
- Khsrp (KH-type splicing regulatory protein)
- App (amyloid beta precursor protein)
- LOC134486712 (platelet glycoprotein 4-like)
- Rgn (regucalcin)
- Ptgs2 (prostaglandin-endoperoxide synthase 2)
- Crp (C-reactive protein)
- Agt (angiotensinogen)
- AABR07054614.1
- Tlr6 (toll-like receptor 6)
- Asl (argininosuccinate lyase)
- Stat4 (signal transducer and activator of transcription 4)
- Trpv1 (transient receptor potential cation channel, subfamily V, member 1)
- Smad3 (SMAD family member 3)
- Acp5 (acid phosphatase 5, tartrate resistant)
- Mir29b2 (microRNA 29b-2)
- Smpd3 (sphingomyelin phosphodiesterase 3)
- Ptgis (prostaglandin I2 synthase)
- Mtor (mechanistic target of rapamycin kinase)
- Gla (galactosidase, alpha)
- Tlr2 (toll-like receptor 2)
- Il6 (interleukin 6)
- Clec7a (C-type lectin domain containing 7A)
- Klf4 (KLF transcription factor 4)
- Rock2 (Rho-associated coiled-coil containing protein kinase 2)
